Gene list: Cortical Collecting Duct Intercalated Cell Type B (id:136)
Species: Homo sapiens
Database: Enrichr library HuBMAP ASCT plus B augmented w RNAseq Coexpression
Set type: marker genes of a cell type
Resource: https://hubmapconsortium.github.io/ccf-asct-reporter/

Genes (100):
- ADGRF1 (adhesion G protein-coupled receptor F1)
- AGBL4 (AGBL carboxypeptidase 4)
- ANKRD62 (ankyrin repeat domain 62)
- ANKS1B (ankyrin repeat and sterile alpha motif domain containing 1B)
- AQP2 (aquaporin 2)
- AQP6 (aquaporin 6)
- ARFGEF3 (ARFGEF family member 3)
- ATP13A5 (ATPase 13A5)
- C10orf67 (chromosome 10 open reading frame 67)
- CAPS2 (calcyphosine 2)
- CCDC148 (coiled-coil domain containing 148)
- CCDC30 (coiled-coil domain containing 30)
- CDKL1 (cyclin dependent kinase like 1)
- CFAP221 (cilia and flagella associated protein 221)
- CFAP43 (cilia and flagella associated protein 43)
- CFAP52 (cilia and flagella associated protein 52)
- CFAP61 (cilia and flagella associated protein 61)
- CFAP69 (cilia and flagella associated protein 69)
- CFAP70 (cilia and flagella associated protein 70)
- CFAP74 (cilia and flagella associated protein 74)
- CHST6 (carbohydrate sulfotransferase 6)
- CIMIP6 (ciliary microtubule inner protein 6)
- CNDP1 (carnosine dipeptidase 1)
- CREG2 (cellular repressor of E1A stimulated genes 2)
- CSMD1 (CUB and Sushi multiple domains 1)
- DCDC1 (doublecortin domain containing 1)
- DDX4 (DEAD-box helicase 4)
- DGKB (diacylglycerol kinase beta)
- DNAAF1 (dynein axonemal assembly factor 1)
- DNAH12 (dynein axonemal heavy chain 12)
- DNAH2 (dynein axonemal heavy chain 2)
- DNAH7 (dynein axonemal heavy chain 7)
- DNAH9 (dynein axonemal heavy chain 9)
- DNAL1 (dynein axonemal light chain 1)
- EFCAB6 (EF-hand calcium binding domain 6)
- EML6 (EMAP like 6)
- ENPP6 (ectonucleotide pyrophosphatase/phosphodiesterase 6)
- FAM182B (family with sequence similarity 182 member B)
- FAM227A (family with sequence similarity 227 member A)
- FBXL2 (F-box and leucine rich repeat protein 2)
- FER1L5 (fer-1 like family member 5)
- FRMPD2 (FERM and PDZ domain containing 2)
- GPR37L1 (G protein-coupled receptor 37 like 1)
- GRM5 (glutamate metabotropic receptor 5)
- GRM7 (glutamate metabotropic receptor 7)
- HSPA4L (heat shock protein family A (Hsp70) member 4 like)
- HYDIN (HYDIN axonemal central pair apparatus protein)
- HYDIN2 (HYDIN axonemal central pair apparatus protein 2 (pseudogene))
- HYKK (hydroxylysine kinase)
- IQUB (IQ motif and ubiquitin domain containing)
- KIAA2012 (KIAA2012)
- KIF6 (kinesin family member 6)
- KSR2 (kinase suppressor of ras 2)
- LGI1 (leucine rich glioma inactivated 1)
- LGI3 (leucine rich repeat LGI family member 3)
- LRP2BP (LRP2 binding protein)
- LRRC74B (leucine rich repeat containing 74B)
- LRTOMT (leucine rich transmembrane and O-methyltransferase domain containing)
- MCF2L2 (MCF.2 cell line derived transforming sequence-like 2)
- MDH1B (malate dehydrogenase 1B)
- MOBP (myelin associated oligodendrocyte basic protein)
- MOG (myelin oligodendrocyte glycoprotein)
- MOK (MOK protein kinase)
- MYO15A (myosin XVA)
- NEK5 (NIMA related kinase 5)
- NPHP1 (nephrocystin 1)
- NWD1 (NACHT and WD repeat domain containing 1)
- OPALIN (oligodendrocytic myelin paranodal and inner loop protein)
- PDZD7 (PDZ domain containing 7)
- PLEKHH1 (pleckstrin homology, MyTH4 and FERM domain containing H1)
- POLN (DNA polymerase nu)
- PPIL6 (peptidylprolyl isomerase like 6)
- RHBDL2 (rhomboid like 2)
- RSPH10B2 (radial spoke head 10 homolog B2)
- RSPH3 (radial spoke head 3)
- SLC22A24 (solute carrier family 22 member 24)
- SLC22A6 (solute carrier family 22 member 6)
- SLC22A8 (solute carrier family 22 member 8)
- SLC26A4 (solute carrier family 26 member 4)
- SLC4A9 (solute carrier family 4 member 9)
- SLC5A8 (solute carrier family 5 member 8)
- SLC60A1 (solute carrier family 60 member 1)
- SNTN (sentan, cilia apical structure protein)
- SPACA9 (sperm acrosome associated 9)
- SPATA17 (spermatogenesis associated 17)
- ST8SIA5 (ST8 alpha-N-acetyl-neuraminide alpha-2,8-sialyltransferase 5)
- STPG1 (sperm tail PG-rich repeat containing 1)
- STRC (stereocilin)
- SYT5 (synaptotagmin 5)
- TBR1 (T-box brain transcription factor 1)
- TMEM174 (transmembrane protein 174)
- TMEM213 (transmembrane protein 213)
- TMEM232 (transmembrane protein 232)
- TTLL9 (tubulin tyrosine ligase like 9)
- UMOD (uromodulin)
- USP17L11 (ubiquitin specific peptidase 17 like family member 11)
- VWA3A (von Willebrand factor A domain containing 3A)
- WDR31 (WD repeat domain 31)
- WDR93 (WD repeat domain 93)
- ZNF774 (zinc finger protein 774)
